TG(20:1(11Z)/24:1(15Z)/22:4(7Z,10Z,13Z,16Z))
Homo sapiens, Harmonizome dataset HMDB Metabolites of Enzymes

Link: http://www.hmdb.ca/metabolites/HMDB50576
Set type: metabolite
Association: protein-metabolite associations by manual literature curation
Measurement: association by literature curation

Genes (34):
APOA5, PNLIP, LIPF, DGAT2, PNLIPRP1, MOGAT3, MOGAT1, P4HB, CPT2, PLB1, MGLL, CETP, MTTP, SLC27A1, APOB, LIPE, MOGAT2, LPL, APOC3, CPT1B, APOA1, PNPLA4, CES1, APOE, DGAT1,
CPT1A, LIPC, APOA4, CEL, PNLIPRP2, LIPA, CD36, LIPG, PNPLA3
